# Post-infectious reactive arthropathy

Organism: Homo sapiens
Source: Enrichr library Rare Diseases AutoRIF ARCHS4 Predictions
Set type: genes associated with a disease
Resource: https://amp.pharm.mssm.edu/geneshot/

Genes (200):
CCR1, EVI2B, MOB3A, CFAP251, ELF4, CD53, SH3BP1, NCKAP1L, SLC15A3, ALOX5, HCK, GRN, IL6R, VNN1, CYP4F3, PPM1M, GRK2, LRG1, AOAH, MPEG1, CSK, SIGLEC9, ARHGAP30, ICAM3, ADGRE5,
ABTB1, AKNA, LILRA5, ADA2, C5AR1, CCDC88B, IL10RA, GNAI2, CHST15, SELPLG, PARP10, ADCY7, SIGLEC1, VAV1, LITAF, STK40, CDC42SE1, LFNG, LRCH4, ARHGEF1, CTDSP1, LGALS9, FPR1, MAN2B1, IRF1,
LSP1, SQOR, DPEP2, LYN, NPL, WAS, CD68, FMNL1, UNC93B1, PIK3R5, TYK2, RNF166, VSIR, SIPA1, SPI1, NFAM1, WIPF1, HLA-C, PLCB2, TLR8, CSF2RB, ITGAM, OSCAR, RIN3, PLEKHO2,
NOD2, PPP1R18, HK3, RASAL3, NCF4, RASGRP4, EFHD2, HLA-A, TGFB1, PIK3CD, GIMAP1-GIMAP5, SLC12A9, HRH2, RXRA, THEMIS2, NADK, TNFRSF14, SIRPB2, IRF9, PSTPIP1, STX11, GMIP, ARHGAP4, GPSM3, ARHGAP27,
SUN2, TRAPPC14, MYD88, MYO9B, SMAP2, CYTH1, BCL3, ATG16L2, ARRB2, TLR2, PIK3AP1, TYROBP, FCGRT, IL17RA, NLRC5, LCP1, PARVG, TMEM127, FGR, FCGR3A, CD14, PTAFR, DENND1C, LILRA6, SAMHD1,
TYMP, FGD3, RASSF5, MGAT1, APBB1IP, PRKCD, R3HDM4, TNFAIP2, LILRA2, RASGRP2, COTL1, MYO1F, VASP, ARHGAP9, EMILIN2, SECTM1, ITGAX, RP11-329N22.2, TAP1, APOBR, DOK3, STXBP2, LILRB2, LILRA1, NBEAL2,
CYTH4, ADAM8, HCLS1, HLA-E, BTN3A1, NINJ1, CORO1A, LRRC25, RPS6KA1, CD300LB, NCF2, SBNO2, ZDHHC18, NCF1, ARHGAP45, LCP2, MAP3K3, OGFR, ITGB2, TFEB, CTSS, RHOG, CYBA, CORO7, SIGLEC14,
EHBP1L1, PSD4, PILRA, STAT6, AP5B1, NCF1B, CTSZ, LILRB3, TNFRSF1B, CFP, CSF1R, KLF13, CXCR1, SHKBP1, CSF2RA, NCF1C, ARAP1, SIRPB1, RGS14, ABCA7, PTPN6, TCIRG1, MYO1G, SLC43A2, LAPTM5
